Disease: Familial porencephaly
Species: Homo sapiens
Database: Orphanet rare diseases and associated genes
Identifier: ORPHA:99810
Parent terms: is a Porencephaly; is a COL4A1 or COL4A2-related cerebral small vessel disease with hemorrhagic tendency

Associated genes (3):
- COL4A1 (collagen type IV alpha 1 chain): disease-causing germline mutation(s)
- COL4A2 (collagen type IV alpha 2 chain): disease-causing germline mutation(s)
- COLGALT1 (collagen beta(1-O)galactosyltransferase 1): disease-causing germline mutation(s), PMID:30412317 PMID:33709034
